GO term: protein complex oligomerization
Species: Mus musculus
Database: Gene Ontology annotations
Description: The process of creating protein oligomers, compounds composed of a small number, usually between three and ten, of component monomers; protein oligomers may be composed of different or identical monomers. Oligomers may be formed by the polymerization of a number of monomers or the depolymerization of a large protein polymer.
Identifier: GO:0051259
Synonyms: protein oligomer assembly; protein oligomer formation; protein oligomerization
Parent terms: is a protein-containing complex assembly
Child terms with annotated genes: protein hexamerization (14); protein homooligomerization (244); protein tetramerization (126); protein heterooligomerization (36); protein trimerization (20)
Aspect: biological process
Evidence codes: IDA direct assay; IEA electronic annotation; ISO sequence orthology; ISS sequence or structural similarity

Genes annotated directly (14):
- Slc9a1 (solute carrier family 9 (sodium/hydrogen exchanger), member 1): involved in, ISS
- Opa1 (OPA1, mitochondrial dynamin like GTPase): involved in, IEA; ISO
- Hscb (HscB iron-sulfur cluster co-chaperone): involved in, IEA
- Fth1 (ferritin heavy polypeptide 1): involved in, IDA PMID:30102720
- Kcna5 (potassium voltage-gated channel, shaker-related subfamily, member 5): involved in, ISO; IEA
- Adcy8 (adenylate cyclase 8): involved in, ISS; ISO
- Blm (Bloom syndrome, RecQ like helicase): involved in, ISS; ISO
- Sting1 (stimulator of interferon response cGAMP interactor 1): acts upstream of, ISO | involved in, IEA; ISO
- Ifih1 (interferon induced with helicase C domain 1): acts upstream of or within, IDA PMID:28031478 | involved in, IEA
- Syt1 (synaptotagmin I): involved in, ISO; IEA
- Znhit6 (zinc finger, HIT type 6): involved in, IEA; ISO
- Cldn1 (claudin 1): involved in, IEA; ISO
- Snca (synuclein, alpha): involved in, IDA PMID:25246573
- Bok (BCL2-related ovarian killer): involved in, IDA PMID:26949185

Genes annotated directly: involved in, ISS; IEA; ISO (10):
- Best1 (bestrophin 1)
- Dnm1l (dynamin 1-like)
- Hgsnat (heparan-alpha-glucosaminide N-acetyltransferase)
- Mcu (mitochondrial calcium uniporter)
- Nol3 (nucleolar protein 3 (apoptosis repressor with CARD domain))
- Slc31a1 (solute carrier family 31, member 1)
- Snupn (snurportin 1)
- Stoml2 (stomatin (Epb7.2)-like 2)
- Tmem70 (transmembrane protein 70)
- Zc3h12a (zinc finger CCCH type containing 12A)

Genes annotated directly: involved in, ISO (8):
Oas1c Wdcp Cd247 Oas1f Oas1a Oas1h Oas1d Oas1e

Further genes annotated to more specific terms (290):
Alad, Cby1, Ikzf4, Trp53bp1, Vstm5, Ripk2, Aqp4, Tk1, Fkrp, Atl3, Kctd12, Kcna4, Nme1, Kcnrg, Trpm2, Jmjd6, Itlnb, Defa16, Golga2, Arc, Kcng3, Kctd10, Kcnc3, Pnpt1, Thg1l,
Defa34, Defa13, Pex5, C9, Ehd4, Defa17, Als2, Kcng1, Rnf112, Zbtb1, Sgta, Kcng4, Grin2b, Scara5, Defa26, Basp1, Kctd11, Krt10, Trpv5, Kctd16, Trpv6, Nsf, Kcnt1, Slc22a1, Evl,
Icam5, Tspyl5, Calhm1, G3bp2, Homer1, Tdo2, Fignl1, Nudt21, Syp, Prmt1, Nlrp3, Cpsf7, Aldh1a3, Trpv1, Cutc, Sigmar1, Gria2, Ect2, Mbl1, Gbp5, Stk3, Hcn1, Ugt1a1, Mcoln1, Defa1,
Acacb, Ugt2b1, Micu1, Kcnj2, Kcnf1, Cd2ap, Osbpl2, Aldh9a1, Defa40, Kctd1, Defa25, Lrrc8d, Mpp2, Kcnd3, Hsd17b8, Atl2, Defa31, Kctd6, Defa3, Acot13, Kctd5, Sgtb, Yme1l1, Cryz, Kcnc2,
Rrm2, Samd1, Ssbp1, Prps2, Lzts3, Dnm1, Kcnc1, Cyren, Prnd, Kcna3, Kcnd2, Comp, Kctd18, Defa15, Tifa, Tnfaip1, Ryr3, Crtc1, Mcur1, Kcna7, Ugdh, Kcna1, Gls, Iapp, Cdadc1,
Card11, Nlrc4, Kcnb1, Trp73, Kctd21, Ryr1, Lrrc8a, Mlkl, Col1a2, Kctd9, Rs1, Kcna2, Me1, Letm1, Trp63, Mavs, Appl2, Fus, Kctd15, Pkd2, Pycard, Krt1, Usp16, Kcng2, Polq,
Cpsf6, Acaca, Rrm1, Slc22a6, Rbmxl1, Alox5ap, Trpm6, Slc1a5, Defa8, Kcnj12, Nlrp1a, Rom1, Atl1, Nlrp1b, Defa28, App, Twnk, Tmem120b, Trpm1, Samhd1, Aqp5, Peg10, Cd74, Chmp2a, Defa10,
Slc1a2, Prf1, Defa24, Rnf135, Bend3, Cbr4, Spast, Kcnn4, Clybl, Mat1a, Lrrc8c, Prnp, Kcnv1, Shmt1, Ms4a1, Gnmt, Pdcd6ip, Kctd3, Kctd13, Kcns1, Shkbp1, Grin1, Trpa1, Trpm7, Tgm2,
Vwa1, Kctd8, Kctd4, Sycp1, Nme3, Zfp777, Upb1, Defa11, Trp53, Aldoa, Defa23, Kctd17, Aqp11, Kcna6, Nlrp6, Pkd1, Glra3, Steap4, Hsd17b10, Nacc2, Otol1, Ninj1, Kcnd1, Itpr1, Arhgap27,
Gria3, Trpm4, Mat2a, Defa14, Aqp2, P2rx7, Defa2, Mif, Itpr3, Farsa, Trim72, Nme4, Tmem120a, Kcnc4, Apip, Hprt1, Ski, Defa30, Kctd12b, Kctd19, Kcns3, Ehd1, Defa27, Vasp, Defa7,
Kcnb2, Stk4, Kctd7, Dele1, Pxdn, Mapt, Gsdmd, Cth, Ehd3, P2rx3, B2m, Prmt8, Tcra, Kcna10, Cep57, Kcnv2, Calhm3, Bcl10, Farsb, Elavl1, Mospd2, Sod2, Trpm3, Kctd14, Prph2,
Col6a1, Defa5, Aldh1a2, Kctd2, Pkd2l1, Kcns2, Crtc2, Zfp746, Palb2, Oxa1l, Defa9, Card9, Crtc3, Ripor2, Shmt2
